Set: regulation of transmembrane transporter activity
Species: Homo sapiens
Database: Harmonizome dataset GO Biological Process Annotations 2023
Description: Any process that modulates the frequency, rate or extent of transmembrane transporter activity. (Gene Ontology, GO_0022898)
Link: http://amigo.geneontology.org/amigo/term/GO_0022898
Set type: biological process
Association: gene-biological process associations from curated gene annotations
Measurement: association by literature curation

Genes (10):
- ACE2 (angiotensin converting enzyme 2)
- ACTB (actin beta)
- AHCYL1 (adenosylhomocysteinase like 1)
- BCL2 (BCL2 apoptosis regulator)
- CHRM3 (cholinergic receptor muscarinic 3)
- CLTRN (collectrin, amino acid transport regulator)
- INS (insulin)
- PIM1 (Pim-1 proto-oncogene, serine/threonine kinase)
- RIPK1 (receptor interacting serine/threonine kinase 1)
- SNCA (synuclein alpha)
